Organism: Homo sapiens
Source: Enrichr library Rummagene transcription factors
Set type: gene sets mined from supplementary tables of open-access papers
Resource: https://rummagene.com/

Genes (41):
CYLD, JOSD2, MAGI1, MPND, ODF1, OTUB1, PAN2, PSMD14, RNF2, SENP2, SHANK1, STAMBP, UBAC1, UBR4, UCHL3, UCHL5, USP1, USP10, USP14, USP2, USP20, USP22, USP30, USP31, USP32,
USP34, USP35, USP36, USP39, USP45, USP46, USP47, USP5, USP53, USP6, USP6NL, USP7, USP8, USP9X, YOD1, ZRANB1

Gene list: PMC4994957-pbio.1002539.s014.xlsx-DUB Screen Results-Closest Hsap Ortholog ZUP1
Study: PMC4994957
